Organism: Homo sapiens
Source: Enrichr library PFOCR Pathways 2023
Set type: genes read from a pathway figure of a published paper
Resource: https://pfocr.wikipathways.org/

Genes (9):
- APC (APC regulator of Wnt signaling pathway)
- DKK1 (dickkopf Wnt signaling pathway inhibitor 1)
- LEF1 (lymphoid enhancer binding factor 1)
- LRP5 (LDL receptor related protein 5)
- LRP6 (LDL receptor related protein 6)
- ROR2 (ROR family WNT receptor 2)
- RYK (receptor like tyrosine kinase)
- SFRP1 (secreted frizzled related protein 1)
- SRC (SRC proto-oncogene, non-receptor tyrosine kinase)

Gene list: PMC2972700 F1
Study: PMC2972700
